Gene set: PMC8962202-Table2.XLSX-OCI-AML3 30min-Differentially Modulated Proteome In OCI-AML3 Cells Treated With CIGB-300 Peptide During 30 Min Respect To Non-Treated Cells P-Value 0 05 And FC 1 5 RUNX2
Species: Homo sapiens
Database: Enrichr library Rummagene transcription factors
Study: PMC8962202
Set type: gene sets mined from supplementary tables of open-access papers
Resource: https://rummagene.com/

Genes (63):
- GNB2 (G protein subunit beta 2)
- PDIA6 (protein disulfide isomerase family A member 6)
- ZC3H15 (zinc finger CCCH-type containing 15)
- HAAO (3-hydroxyanthranilate 3,4-dioxygenase)
- SEMA4D (semaphorin 4D)
- ABHD5 (abhydrolase domain containing 5, lysophosphatidic acid acyltransferase)
- RAC1 (Rac family small GTPase 1)
- NUDT4 (nudix hydrolase 4)
- NDUFC1 (NADH:ubiquinone oxidoreductase subunit C1)
- QTRT2 (queuine tRNA-ribosyltransferase accessory subunit 2)
- DCTPP1 (dCTP pyrophosphatase 1)
- ESYT1 (extended synaptotagmin 1)
- ANAPC10 (anaphase promoting complex subunit 10)
- DNAJA1 (DnaJ heat shock protein family (Hsp40) member A1)
- ERLEC1 (endoplasmic reticulum lectin 1)
- PTP4A2 (protein tyrosine phosphatase 4A2)
- MYO5C (myosin VC)
- TANK (TRAF family member associated NFKB activator)
- P2RX4 (purinergic receptor P2X 4)
- SPTBN5 (spectrin beta, non-erythrocytic 5)
- TMED4 (transmembrane p24 trafficking protein 4)
- CD53 (CD53 molecule)
- TRIM32 (tripartite motif containing 32)
- JAK1 (Janus kinase 1)
- TOR1A (torsin family 1 member A)
- CHPT1 (choline phosphotransferase 1)
- EEF1AKMT2 (EEF1A lysine methyltransferase 2)
- CDC42SE2 (CDC42 small effector 2)
- CCR1 (C-C motif chemokine receptor 1)
- OVCA2 (OVCA2 serine hydrolase domain containing)
- CASP7 (caspase 7)
- E2F4 (E2F transcription factor 4)
- ACCS (1-aminocyclopropane-1-carboxylate synthase homolog (inactive))
- STMN2 (stathmin 2)
- RPP30 (ribonuclease P/MRP subunit p30)
- NCOA6 (nuclear receptor coactivator 6)
- KCTD9 (potassium channel tetramerization domain containing 9)
- TK2 (thymidine kinase 2)
- ZYX (zyxin)
- GRWD1 (glutamate rich WD repeat containing 1)
- GORASP2 (golgi reassembly stacking protein 2)
- RCN2 (reticulocalbin 2)
- RPS15 (ribosomal protein S15)
- STMN1 (stathmin 1)
- ALKBH3 (alkB homolog 3, alpha-ketoglutarate dependent dioxygenase)
- AAGAB (alpha and gamma adaptin binding protein)
- MYSM1 (Myb like, SWIRM and MPN domains 1)
- PPP1R3D (protein phosphatase 1 regulatory subunit 3D)
- EGR1 (early growth response 1)
- MRPL34 (mitochondrial ribosomal protein L34)
- FADD (Fas associated via death domain)
- AFF4 (ALF transcription elongation factor 4)
- SH2B1 (SH2B adaptor protein 1)
- DHRS1 (dehydrogenase/reductase 1)
- RBL2 (RB transcriptional corepressor like 2)
- HOXA10 (homeobox A10)
- MAPK14 (mitogen-activated protein kinase 14)
- GUK1 (guanylate kinase 1)
- LRFN1 (leucine rich repeat and fibronectin type III domain containing 1)
- MAX (MYC associated transcriptional regulator X)
- ARFIP2 (ARF interacting protein 2)
- IVNS1ABP (influenza virus NS1A binding protein)
- CLNS1A (chloride nucleotide-sensitive channel 1A)
